Transcription factor: LHX6 (LIM homeobox 6)
Species: Homo sapiens
Database: ChEA3 tissue library, upper GI
Content: genes co-expressed with the factor in samples of this tissue

Co-expressed genes (300):
RP11-101E3.5, HNRNPLP2, RP11-665C16.9, GJD3, NRGN, HMGN2P3, GUCA1B, CD8B, HNRNPA1P43, RP11-567G24.1, LGMNP1, RPL7P57, FSHR, CYP2D8P, AKAP3, MPRIPP1, P2RY12, ACTN4P1, RP11-173E2.1, RPS15AP36, RAP2CP1, MTND5P24, HTR5A, AC104131.1, NOL8P1,
RHOQP3, SPATA31F1, CTD-2282P23.1, OR13D1, NUS1P3, FAM27D1, SSX6P, RP11-805F19.4, ZNF863P, RPS13P2, RP11-61G24.1, KBTBD4, CALCR, AP000563.2, FAM120A2P, RP11-295B17.6, SCML2P1, PCDHGA7, RP11-295K3.1, SERPINA5, GPR61, VIT, RCC2P4, ABHD6, EEF1A1P38,
ZIC2, CTD-2013N17.1, HAUS6P1, KCNMB3P1, ATP1B1P1, RPL21P42, NACC2, CD5, RP11-195B21.3, FOXO3B, LOC102723475, IRS2, PPP3R2, AC255361.1, ZNF768, F8A2, ANO2, FPR3, TMEM63C, HOXB9, RP11-115A15.2, GAPDHP1, CTD-2545G14.7, SHANK3, TRIM39,
TEAD4, GGT1, CRTAC1, SYNE3, MTCO1P12, DOCK6, PKP4, PPP1R16B, IGSF9B, ENO1P4, SLC36A1, ZFYVE9, RPL35AP31, PDCD1LG2, MTND4LP30, KCNAB1, HPS6, COL8A2, PLXNA4, RAMP3, FBXO31, RPS4XP22, TSPAN11, RP11-274B21.1, ZCCHC14,
GPX3, RP11-812I20.2, PSKH1, URB1, CRIM1, HNRNPA1P12, AQP1, FASTKD5, IL6R, NUAK1, MARCO, BCL9L, QRFPR, SLC6A6, VWF, GPSM2, LRRC37A17P, ALPK2, SAMHD1, RP11-690G19.4, GIMAP8, ERF, RP11-514O12.4, ZXDA, CCN5,
PRDM4, RP11-343C2.11, GALNT15, BLTP2, HIRA, TESK1, KCNRG, RP11-548K23.11, ILRUN, RP11-887P2.3, PTPRS, LTBP2, MAP4, TRIM47, SPATA21, SAC3D1, ZNF783, SMIM21, STAT5B, ACTN1, AP2B1, NCKAP1, IGFBP6, CD79A, PACS1,
SVIL2P, FAM81A, LAMC1, CTD-2319I12.10, IL9R, NR2C2, PHF2, STRN4, PDK4, RPUSD1, SBNO2, UGT2B10, MAML1, ZNF106, HSPB8, MRC1, CTD-2207O23.12, ZNF705A, NUDT4B, NUDT4P2, KCNMA1, RAPGEF5, ATP2A2, TSSK5P, CEP170B,
TRAF3, HMGN4, RB1, ARHGEF34P, AOC4P, IGSF11, ADAM15, AP1G1, SPATA20, SKI, DMXL1, DOCK4, EIF4G2, DOLK, TNIP2, SPOCK1, C3, MXRA7, HIPK3, PALLD, EHBP1L1, TMEM47, UTP20, ATP6V1B2, PCYT1A,
LMNA, GOLGA2P11, EIF4EBP2, FLNA, KB-67B5.12, BCL2L2, EIF2S2P4, NRF1, EEF1A1P14, APOD, IGF2R, MSN, PLEKHB1, RP13-488H8.1, EPAS1, LAMA5, PIP5K1C, SOD3, PLXNA1, SSH2, LPCAT1, RP11-210N13.1, CTD-2535L24.2, FAM168B, POPDC1,
RP11-247I13.3, POPDC2, CHMP4B, ANGPT1, TRAK2, UBE4B, FAM53A, FURIN, FZD4, PTPN11, SH3D19, IGLV5-52, SMG5, HSPG2, AXL, CPT1A, HSPB7, PTGIS, AGL, POP1, WAPL, TP53TG5, USP24, MAFG, SLFN5,
PLB1, TARS1, MOB3C, ANKS6, ACADL, SNX19, PYGB, MFN2, LRP1, RAPGEF1, C1R, TBC1D16, PKD1, DOCK9, TNXA, MUS81, CHRNA2, NRP2, IARS2, MAPK1, KLHL42, TLN1, FHL5, AOX1, UBE3C,
ZHX3, DOCK3, SORBS1, RPS11P5, CALB2, SMPD2, SRF, LLGL1, RPL23AP64, GORASP1, EIF3B, LAMB2, CORO1C, CDC42BPB, MAOB, HLCS, TPD52L2, PRELP, PTGS1, AP2M1, KLF13, SPSB1, LAMA2, PRUNE2, SLC26A1
